Pathway: Intracellular Signalling Through LHCGR Receptor and Luteinizing Hormone Choriogonadotropin
Species: Homo sapiens
Database: SMPDB, Enrichment Map gene sets
Identifier: SMP0000338

Genes (11):
ADCY2, CGA, CREB1, ESR1, GNAS, GNB1, GNGT1, LHB, LHCGR, PPP1CA, PRKACB
